# positive regulation of glycogen (starch) synthase activity

Organism: Macaca mulatta
Source: Gene Ontology annotations
Aspect: biological process
Evidence codes: ISS sequence or structural similarity

Any process that activates or increases the frequency, rate or extent of glycogen (starch) synthase activity.

Genes annotated directly (1):
- ADIPOQ (adiponectin, C1Q and collagen domain containing): involved in, ISS

Identifier: GO:2000467
Synonyms: positive regulation of glycogen (starch) synthetase activity; positive regulation of UDP-glucose-glycogen glucosyltransferase activity; positive regulation of UDP-glucose:glycogen 4-alpha-D-glucosyltransferase activity; positive regulation of UDP-glycogen synthase activity; positive regulation of UDPG-glycogen synthetase activity; positive regulation of UDPG-glycogen transglucosylase activity
Parent terms: is a positive regulation of catalytic activity; is a regulation of glycogen (starch) synthase activity
